Gene list: Top 500 upregulated genes in mouse lung with SARS-CoV-2 infection (Day 3) from GEO GSE162113
Species: Mus musculus
Database: Enrichr library COVID-19 Related Gene Sets 2021
Study: GSE162113
Set type: gene sets from coronavirus studies: infection signatures, host interactors and screen hits
Resource: https://maayanlab.cloud/covid19/

Genes (360):
Gpr155, Cx3cr1, Etfbkmt, Mmp8, Rnf149, Galns, Gm2a, Etv5, Stbd1, Bin3, Slc35f6, Dhx58, Haus1, Eif2ak1, Chaf1b, Sspn, Sp100, Zc3h6, Pla2g7, Fbxo39, Ctsh, Cyp26b1, Fcer1g, Plac8, Lmcd1,
Emilin2, Esm1, Cutc, Lrrc25, Pnliprp1, S1pr5, Fcgrt, Ankra2, Pgf, Srpx2, Ctsk, Oit3, Lrrc8e, Irf9, Ralb, Azin2, Snca, Treml4, Slc25a16, Angptl2, Ogfrl1, Smpdl3b, Tifa, Parp9, Slc11a1,
Aoah, Cyp39a1, Casp4, Evi2a, Eif2a, Nfe2, Ctsc, Ucp2, Inhbb, Nfam1, Ppic, Per3, Lcn2, F13a1, Sord, Cd300a, Tlr2, Parp12, Dixdc1, Ankmy2, Bst2, Cd38, Gpr141, Alas2, Exoc6,
Hck, Cln6, Rhebl1, Nr4a1, Msrb1, Ifi44, Eva1a, Nmnat3, Fpr1, Hexb, Plek, Arl11, Trappc1, Adar, Asprv1, Cd68, Casp8, Gzma, Extl2, Cd302, Trim17, Lilra5, Gch1, Nkg7, Slc46a3,
Arhgef10l, Gpr21, Card9, Pnp, Arl6ip1, Clec4e, Tspan4, Ube2l6, Il18, Ctsa, Rab7b, Stom, Sap30, Serpinb10, Pilra, Shc2, Rab32, Lipa, Plk2, Axl, Agtrap, Pstpip2, Ifit3, Tmem163, Isg15,
Cd300e, Cd177, Acer2, Mcemp1, S100a4, Tgm3, Slc15a3, Hid1, Oas2, Uri1, Vsir, Tef, Bmx, Brd7, Slc2a6, Mx2, Foxl1, Atp2b2, Tyrobp, Slamf9, Lyve1, Klk1, Ctss, Prss23, Igsf6,
Xaf1, Gins2, Trem2, Tcf19, Irf7, Gbp3, Sparc, Mlkl, Tnfrsf1b, Rsad2, Aldoc, Skap2, Milr1, Usp2, Spi1, Ncr1, Sgms2, Prf1, Alox5, Hmgn2, Oas3, Mlc1, Lmo2, Upp1, Prcp,
Trafd1, Dgkg, Usp18, Osgin1, Gpr35, Ch25h, Stat1, Hbp1, Atp1a3, Id2, Metrnl, Atp6v0d2, Tifab, Tnfsf10, Amdhd2, Art4, Dok1, Bmf, Cys1, Srgn, Frk, Tbxas1, Tmem116, Hes2, Lgals9, Cdkn2d,
Ddx60, P2ry2, Trim10, Lgmn, Erlec1, Lgals3bp, C5ar1, Fgl2, Alox5ap, Clec5a, Lair1, Arsg, Cd300ld, Rnase6, Sat1, Arhgef37, Ms4a4a, Clec7a, Tpd52, Prr5l, Tlr8, Srr, Dtx3l, Cd84, Smpdl3a,
Rnf114, S100a9, Tmem86a, Gzmb, Mx1, Lipf, Ifi35, Abcd1, Hpn, Napsa, Gsr, Ogfr, Trim62, Oaz2, Ripply3, Eci2, Abhd12, Tor1aip2, Clec11a, Mmp3, Cmpk2, Myo1f, Bhlhe40, Lefty1, Ifih1,
Unc119, Bhlhe41, Mpv17l2, Elovl1, Cndp2, Gbp5, Nmi, Rasd2, Pde9a, Sftpd, Cybb, Pld4, Il1rn, Tc2n, Vrk2, Krt79, Gbp7, Ncf2, Gbp2, Plscr2, Ccrl2, Srxn1, Hdac11, Lst1, Inpp5k,
Cda, Nr1d2, Ifit2, Plvap, Amigo2, Pik3ip1, Gpx1, Tmem200b, Pkib, Itgb2, Slc17a5, Tor3a, Fpr2, Dtd2, Ifitm3, Hacd4, Mpeg1, Tlr7, Hoga1, Bst1, Zbp1, Hoxa7, Cd300lb, Rgs2, Adgrl3,
Epor, Cpt1a, Tbcel, Tmem88, Apobec4, Tgfbi, Eif2ak2, S100a14, S100a8, Nxpe4, Cgrrf1, Ly6e, Trim21, Tor1aip1, Nccrp1, Vti1a, Clec12a, Ifit1, Ctsf, Fgr, Igsf8, Itgbl1, Nptn, Tmem51, F10,
Mfsd1, Ypel5, Sgpp2, Pi4k2b, Nucb2, Trem1, Cd14, Cirbp, Fam76a, Sgk3, Susd3, Setdb2, Rab3d, Mgp, Lgals3, Hlf, Ppfia4, Grtp1, Agrp, Daxx, Ccbe1, Rtp4, Il15, Rigi, Ccr2,
Nectin4, Dbp, Chp1, Zbtb22, Wee1, Slc16a3, Fxyd5, Mocos, Gpr33
